# truncus arteriosus

Organism: Homo sapiens
Source: Harmonizome dataset HPO Gene-Disease Associations
Set type: phenotype
Association: gene-phenotype associations by mapping disease genes to disease phenotypes
Measurement: association by data aggregation

A single arterial trunk arises from the cardiac mass. The pulmonary arteries, aorta and coronary arteries arise from this single trunk with no evidence of another outflow tract. (Human Phenotype Ontology, HP_0001660)

Genes (16):
- ARVCF (ARVCF delta catenin family member)
- BCR (BCR activator of RhoGEF and GTPase)
- CFC1 (cryptic, EGF-CFC family member 1)
- COMT (catechol-O-methyltransferase)
- CRKL (CRK like proto-oncogene, adaptor protein)
- GATA6 (GATA binding protein 6)
- GDF1 (growth differentiation factor 1)
- GP1BB (glycoprotein Ib platelet subunit beta)
- HIRA (histone cell cycle regulator)
- MAPK1 (mitogen-activated protein kinase 1)
- NEK8 (NIMA related kinase 8)
- NKX2-5 (NK2 homeobox 5)
- NKX2-6 (NK2 homeobox 6)
- STRA6 (signaling receptor and transporter of retinol STRA6)
- TBX1 (T-box transcription factor 1)
- UFD1 (ubiquitin recognition factor in ER associated degradation 1)

Link: http://compbio.charite.de/hpoweb/showterm?id=HP:0001660
